Parkinson disease juvenile autosomal recessive
Homo sapiens, Enrichr library Rare Diseases AutoRIF ARCHS4 Predictions

Set type: genes associated with a disease
Resource: https://amp.pharm.mssm.edu/geneshot/

Genes (200):
STX1A, SNAP25, MBL2, SPTAN1, FAIM2, SLC1A2, SCAMP5, TECPR2, ADAM11, EPB41, SERPINC1, TMEM151B, LAMP2, SERPINI1, RNF11, DLG4, DMTN, RIMS3, PPP2R5B, DCTN1, PPP3R1, ABCB4, CPLX1, CHN1, HPR,
CLSTN3, ANGPTL3, KCNA2, ZER1, PSD, LYNX1, PRKCE, SLC12A5, HPCAL4, GDI1, CALM3, ADH1A, MAP1A, MARCHF8, NAPB, SLC6A17, SYN2, GOT1, BAAT, ATP6V1E1, KIAA0513, FBXL16, CALM1, CPB2, DNAJC6,
UNC13A, HAO1, CA11, TRIP12, NDFIP1, ATP6V1B2, OLFM1, FAM163B, RP5-966M1.6, SYNGR1, CD99L2, GAS7, SPTBN4, HP, RUNDC3A, PHYHIP, NPTN, CPLX2, WNK1, RPH3A, ATP6V0A1, MBP, SYP, NGEF, SNCB,
YWHAH, RAP1GAP, DPYS, GNAO1, STX1B, CHRM1, TUBB4A, MTND4P20, HSD17B6, PPP3CB, SNAP91, OGFRL1, SCN1B, CAMKK2, ATP2B2, SEPTIN5, NDRG4, KIF3C, HCN2, IDS, DDN, PLEKHM2, PHF24, APBB1, RAB3A,
WBP2, SLC8A2, SPRYD3, TSPAN7, NCS1, PLEKHB1, KIF1A, KCNJ9, EFR3A, SYNJ1, CAMK2A, ATP2B3, CCK, GABARAPL1, PI4KA, KCNJ4, SLC22A17, ABCA2, ALDH4A1, TMEM59L, OGDHL, KCNS1, PPP2R2C, SEPTIN4, STXBP1,
SULT4A1, ITIH1, PJA2, SNPH, DNM1, TPPP, PREPL, NDRG2, ASPNAT, APLP1, NPTXR, SLCO1B1, SLC25A18, MAT1A, SYT1, SLC6A1, F9, BSN, YWHAG, ACSM5, BRSK1, RASGRF1, ADGRB2, NACC2, CEND1,
RTN3, GABRD, ADIPOR1, QDPR, SV2B, C8A, MAPRE3, DOCK3, CHD5, TEF, NRGN, UGT1A4, VSNL1, AKR1C4, CADM3, EPB41L3, ITIH4, ATP1A3, TMEM151A, SYT7, PDZD4, PPM1A, CYP2C9, RAB6B, HPCA,
SIRPA, SLC17A7, LGI3, ABR, CYP2C8, FAM168A, KIF5A, AK5, PNMA8B, PACSIN1, NCDN, MYO5A, SERINC1, MAPK8IP1, CAMTA2, TOLLIP, C8B, APBA1, MTURN, CLCN4, HERC1, PRKAR1B, GRIN1, MAPK1, SYN1
